resistance to formamide
Schizosaccharomyces pombe, PomBase single-locus phenotype annotations

An increased chemical resistance phenotype observed in the vegetative growth phase of the life cycle in which cells grow in the presence of a higher concentration of formamide than normal.

Identifier: FYPO:0009035
Synonyms: resistance to formamide during vegetative growth; resistant to formamide
Parent terms: is a increased resistance to chemical during vegetative growth

Genes whose perturbation gives this phenotype (344):
- php5: php5delta (deletion, cell viability assay) PMID:34984977
- ncRNA.1343: ncRNA-1343delta (deletion, cell growth assay) PMID:34984977
- kgd1: kgd1delta (deletion, cell viability assay) PMID:34984977
- rga10: rga10delta (deletion, cell growth assay) PMID:37787768
- ppi1: ppi1delta (deletion, cell growth assay) PMID:34984977
- ric1 (Rab-specific(Ryh1/Ypt6) Ric1-Rgp1 guanyl-nucleotide exchange factor subunit Ric1/Sat4): ric1delta (deletion, cell growth assay) PMID:37787768
- syo2 (ARM-like repeat-containing protein): syo2delta (deletion, cell growth assay) PMID:37787768
- atg4: atg4delta (deletion, cell growth assay) PMID:37787768
- mug124: mug124delta (deletion, cell growth assay) PMID:37787768
- sce3: sce3delta (deletion, cell viability assay) PMID:34984977
- sla1: sla1delta (deletion, cell growth assay) PMID:37787768
- cyb502: cyb502delta (deletion, cell growth assay) PMID:37787768
- fis1: fis1delta (deletion, cell growth assay) PMID:37787768
- SPOM_SPAC13G6.13: SPAC13G6.13delta (deletion, cell growth assay) PMID:37787768
- hse1: hse1delta (deletion, cell growth assay) PMID:37787768
- rps002: rps002delta (deletion, cell growth assay) PMID:37787768
- SPOM_SPAPB2B4.07: SPAPB2B4.07delta (deletion, cell growth assay) PMID:34984977
- tim13: tim13delta (deletion, cell growth assay) PMID:37787768
- bag101: bag101delta (deletion, cell growth assay) PMID:37787768
- mgl1 (serine hydrolase): mgl1delta (deletion, cell growth assay) PMID:37787768
- dpe2: dpe2delta (deletion, cell growth assay) PMID:34984977
- ctf1: ctf1delta (deletion, cell growth assay) PMID:37787768
- SPOM_SPAC15A10.06: nhx1delta (deletion, cell growth assay) PMID:37787768
- mrm1: mrm1delta (deletion, cell growth assay) PMID:37787768
- rdl1: rdl1delta (deletion, cell growth assay) PMID:37787768
- ank1: ank1delta (deletion, cell growth assay) PMID:34984977
- pex5: pex5delta (deletion, cell growth assay) PMID:37787768
- kex1: kex1delta (deletion, cell growth assay) PMID:37787768
- pex8: pex8delta (deletion, cell growth assay) PMID:37787768
- cgs2: cgs2delta (deletion, cell growth assay) PMID:37787768
- ssm4 (dynactin microtubule-binding subunit, p150-Glued Ssm4): ssm4delta (deletion, cell growth assay) PMID:37787768
- ppa1: ppa1delta (deletion, cell growth assay) PMID:37787768
- gst4: gst4delta (deletion, cell growth assay) PMID:37787768
- SPOM_SPAC1039.06: SPAC1039.06delta (deletion, cell growth assay) PMID:37787768
- tif310: tif310delta (deletion, cell viability assay) PMID:34984977
- SPOM_SPAC18B11.11: SPAC18B11.11delta (deletion, cell growth assay) PMID:37787768
- cip2: cip2delta (deletion, cell growth assay) PMID:37787768
- wis1: wis1delta (deletion, cell viability assay) PMID:34984977
- SPOM_SPCC162.02C: SPCC162.02cdelta (deletion, cell growth assay) PMID:37787768
- hsp3104: hsp3104delta (deletion, cell growth assay) PMID:37787768
- mug176: mug176delta (deletion, cell growth assay) PMID:37787768
- cti1: cti1delta (deletion, cell growth assay) PMID:37787768
- trp663: trp663delta (deletion, cell growth assay) PMID:37787768
- dop1: dop1delta (deletion, cell growth assay) PMID:37787768
- rnh202: rnh202delta (deletion, cell growth assay) PMID:37787768
- spt2: spt2delta (deletion, cell growth assay) PMID:37787768
- SPOM_SPAC8E11.06: SPAC8E11.06delta (deletion, cell growth assay) PMID:37787768
- tlc4 (TLC domain-containing protein Tlc4): tlc4delta (deletion, cell growth assay) PMID:34984977
- pom152: pom152delta (deletion, cell growth assay) PMID:37787768
- tor1: tor1delta (deletion, cell viability assay) PMID:34984977
- atg20: atg20delta (deletion, cell viability assay) PMID:34984977; atg20delta (deletion, cell growth assay) PMID:37787768
- puf5: puf5delta (deletion, cell growth assay) PMID:37787768
- mrpl39: mrpl39delta (deletion, cell growth assay) PMID:34984977
- cmc2: cmc1delta (deletion, cell growth assay) PMID:37787768
- aim41: aim41delta (deletion, cell growth assay) PMID:37787768
- SPOM_SPBC27B12.07 (uncharacterized protein): SPBC27B12.07delta (deletion, cell growth assay) PMID:37787768
- SPOM_SPAC977.05C: SPAC977.05cdelta (deletion, cell growth assay) PMID:37787768
- git3 (G-protein-coupled receptor Git3): git3delta (deletion, cell viability assay) PMID:34984977
- lcf2: lcf2delta (deletion, cell growth assay) PMID:37787768
- SPOM_SPAC922.04: SPAC922.04delta (deletion, cell growth assay) PMID:37787768
- gti1: gti1delta (deletion, cell growth assay) PMID:37787768
- gcv1: gcv1delta (deletion, cell growth assay) PMID:37787768
- rps1701: rps1701delta (deletion, cell growth assay) PMID:37787768
- mic26: mic26delta (deletion, cell growth assay) PMID:37787768
- gaf1: gaf1delta (deletion, cell growth assay) PMID:37787768
- pka1: pka1delta (deletion, cell viability assay) PMID:34984977; pka1delta (deletion, cell growth assay) PMID:37787768
- SPOM_SPAC222.17: SPAC222.17delta (deletion, cell growth assay) PMID:37787768
- rga1: rga1delta (deletion, cell growth assay) PMID:37787768
- fra3: fra3delta (deletion, cell growth assay) PMID:37787768
- cam2: cam2delta (deletion, cell growth assay) PMID:37787768
- stt4: stt4delta (deletion, cell growth assay) PMID:37787768
- SPOM_SPAC1B1.02C: SPAC1B1.02cdelta (deletion, cell growth assay) PMID:37787768
- tsc1: tsc1delta (deletion, cell growth assay) PMID:37787768
- SPOM_SPAC23C4.09C: SPAC23C4.09cdelta (deletion, cell growth assay) PMID:34984977
- str3: str3delta (deletion, cell growth assay) PMID:37787768
- SPOM_SPAC23D3.13C: mon2delta (deletion, cell growth assay) PMID:37787768
- SPOM_SPAC1B3.15C: SPAC1B3.15cdelta (deletion, cell growth assay) PMID:37787768
- mug57: mug57delta (deletion, cell growth assay) PMID:37787768
- mfm2 (M-factor precursor Mfm2): mfm2delta (deletion, cell growth assay) PMID:37787768
- pex6 (peroxin-6): pex6delta (deletion, cell growth assay) PMID:37787768
- mus81: mus81delta (deletion, cell growth assay) PMID:37787768
- zrg17: zrg17delta (deletion, cell growth assay) PMID:37787768
- pby1: pby1delta (deletion, cell growth assay) PMID:37787768
- pvg3 (galactosylxylosylprotein 3-beta-galactosyltransferase Pvg1): pvg3delta (deletion, cell growth assay) PMID:37787768
- mug178: mug178delta (deletion, cell growth assay) PMID:37787768
- amt2: amt2delta (deletion, cell growth assay) PMID:37787768
- sur2: sur2delta (deletion, cell growth assay) PMID:37787768
- rec11: rec11delta (deletion, cell growth assay) PMID:37787768
- mas5: mas5delta (deletion, cell growth assay) PMID:37787768
- spo6: spo6delta (deletion, cell growth assay) PMID:37787768
- mei3: mei3delta (deletion, cell growth assay) PMID:37787768
- pog1: pog1delta (deletion, cell growth assay) PMID:37787768
- SPOM_SPAC212.01C: SPAC212.01cdelta (deletion, cell growth assay) PMID:37787768
- qcr9 (ubiquinol--cytochrome-c reductase subunit 9): qcr9delta (deletion, cell growth assay) PMID:37787768
- phb1: phb1delta (deletion, cell growth assay) PMID:37787768
- wtf21: wtf21delta (deletion, cell growth assay) PMID:37787768
- SPOM_SPAC644.09 (pyridoxal phosphate homeostasis protein): SPAC644.09delta (deletion, cell growth assay) PMID:37787768
- SPOM_SPBC21C3.14C: SPBC21C3.14cdelta (deletion, cell viability assay) PMID:34984977
- adh1: adh1delta (deletion, cell viability assay) PMID:34984977
- tps1: tps1delta (deletion, cell growth assay) PMID:37787768
- SPOM_SPBC30D10.14: SPBC30D10.14delta (deletion, cell growth assay) PMID:37787768
- hsp3101: hsp3101delta (deletion, cell growth assay) PMID:37787768
- elp3 (elongator complex histone acetyltransferase subunit Elp3): elp3delta (deletion, cell viability assay) PMID:34984977
- nrk1: nrk1delta (deletion, cell growth assay) PMID:37787768
- rps902: rps902delta (deletion, cell growth assay) PMID:37787768
- hen1: hen1delta (deletion, cell growth assay) PMID:37787768
- gpc1: gpc1delta (deletion, cell growth assay) PMID:37787768
- spo5: spo5delta (deletion, cell growth assay) PMID:37787768
- sec6102: ssh1delta (deletion, cell growth assay) PMID:37787768
- gas4: gas4delta (deletion, cell growth assay) PMID:37787768
- SPOM_SPBC12D12.05C: SPBC12D12.05cdelta (deletion, cell growth assay) PMID:37787768
- SPOM_SPCC18.10: SPCC18.10delta (deletion, cell growth assay) PMID:37787768
- rec27: rec27delta (deletion, cell growth assay) PMID:37787768
- rpl801: rpl801delta (deletion, cell growth assay) PMID:37787768
- SPOM_SPBP8B7.31: SPBP8B7.31delta (deletion, cell growth assay) PMID:34984977
- nab3: nab3delta (deletion, cell growth assay) PMID:37787768
- moe1: moe1delta (deletion, cell viability assay) PMID:34984977
- pas4: pas4delta (deletion, cell growth assay) PMID:37787768
- SPOM_SPBC18E5.10: SPBC18E5.10delta (deletion, cell viability assay) PMID:34984977
- ebp1: ebp1delta (deletion, cell growth assay) PMID:37787768
- gor1: gor1delta (deletion, cell growth assay) PMID:37787768
- ntu2: ntu2delta (deletion, cell growth assay) PMID:37787768
- snx3 (sorting nexin Snx3): snx3delta (deletion, cell growth assay) PMID:37787768
- bot1: bot1delta (deletion, cell viability assay) PMID:34984977
- oga1: oga1delta (deletion, cell growth assay) PMID:34984977
- rps2402: rps2402delta (deletion, cell viability assay) PMID:34984977
- wtf16: wtf16delta (deletion, cell growth assay) PMID:37787768
- SPOM_SPBC1604.03C (uncharacterized protein): SPBC1604.03cdelta (deletion, cell growth assay) PMID:37787768
- plc1: plc1delta (deletion, cell growth assay) PMID:37787768
- ddr48: ddr48delta (deletion, cell growth assay) PMID:37787768
- gmh3: gmh3delta (deletion, cell growth assay) PMID:37787768
- rps403: rps403delta (deletion, cell growth assay) PMID:37787768
- SPOM_SPCC1919.07: SPCC1919.07delta (deletion, cell growth assay) PMID:37787768
- SPOM_SPBPB2B2.14C: SPBPB2B2.14cdelta (deletion, cell growth assay) PMID:37787768
- dus1: dus1delta (deletion, cell growth assay) PMID:37787768
- SPOM_SPBPB10D8.07C: ssu4delta (deletion, cell growth assay) PMID:37787768
- gms2: gms2delta (deletion, cell growth assay) PMID:37787768
- pef1: pef1delta (deletion, cell viability assay) PMID:34984977
- ubp15: ubp15delta (deletion, cell growth assay) PMID:37787768
- rpl1702: rpl1702delta (deletion, cell growth assay) PMID:37787768
- hrd1: hrd1delta (deletion, cell growth assay) PMID:37787768
- snt1: snt1delta (deletion, cell growth assay) PMID:37787768
- wtf7: wtf7delta (deletion, cell growth assay) PMID:37787768
- mug168: mug168delta (deletion, cell growth assay) PMID:37787768
- eno102: eno102delta (deletion, cell growth assay) PMID:37787768
- pek1: pek1delta (deletion, cell growth assay) PMID:34984977
- SPOM_SPCP20C8.01C: SPCP20C8.01cdelta (deletion, cell growth assay) PMID:37787768
- cta3: cta3delta (deletion, cell growth assay) PMID:37787768
- SPOM_SPCC191.03C (uncharacterized protein): SPCC191.03cdelta (deletion, cell growth assay) PMID:37787768
- wdr7: wdr7delta (deletion, cell growth assay) PMID:34984977
- rps2401: rps2401delta (deletion, cell growth assay) PMID:37787768
- SPOM_SPCC895.08C: SPCC895.08cdelta (deletion, cell growth assay) PMID:37787768
- atg1802: atg1802delta (deletion, cell growth assay) PMID:37787768
- wdr44: wdr44delta (deletion, cell viability assay) PMID:34984977
- nse5: nse5delta (deletion, cell growth assay) PMID:37787768
- lvs1: lvs1delta (deletion, cell growth assay) PMID:37787768
- yak3: yak3delta (deletion, cell growth assay) PMID:37787768
- pls1: pls1delta (deletion, cell growth assay) PMID:37787768
- pvg1: pvg1delta (deletion, cell growth assay) PMID:37787768
- mug2: mug2delta (deletion, cell growth assay) PMID:37787768
- SPOM_SPCC24B10.02C: SPCC24B10.02cdelta (deletion, cell growth assay) PMID:37787768
- SPOM_SPAC19B12.07C: SPAC19B12.07cdelta (deletion, cell growth assay) PMID:34984977
- elp6: elp6delta (deletion, cell viability assay) PMID:34984977
- tac1: tac1delta (deletion, cell growth assay) PMID:37787768
- pph3: pph3delta (deletion, cell growth assay) PMID:37787768
- pld1: pld1delta (deletion, cell growth assay) PMID:37787768
- klp3: klp3delta (deletion, cell growth assay) PMID:37787768
- nts1: nts1delta (deletion, cell growth assay) PMID:37787768
- SPOM_SPCC794.06: SPCC794.06delta (deletion, cell growth assay) PMID:37787768
- rps801: rps801delta (deletion, cell growth assay) PMID:37787768
- set9: set9delta (deletion, cell growth assay) PMID:37787768
- pep7: pep7delta (deletion, cell growth assay) PMID:37787768
- SPOM_SPAC6C3.03C (uncharacterized protein): SPAC6C3.03cdelta (deletion, cell growth assay) PMID:37787768
- atp19: atp19delta (deletion, cell growth assay) PMID:37787768
- npp1: npp1delta (deletion, cell growth assay) PMID:37787768
- tim21 (TIM23 translocase complex subunit Tim21): tim21delta (deletion, cell growth assay) PMID:37787768
- rps1001: rps1001delta (deletion, cell growth assay) PMID:37787768
- mcl1: mcl1delta (deletion, cell growth assay) PMID:37787768
- mzm1: mzm1delta (deletion, cell growth assay) PMID:37787768
- SPOM_SPAC11D3.01C: SPAC11D3.01cdelta (deletion, cell growth assay) PMID:37787768
- iec5: iec5delta (deletion, cell growth assay) PMID:37787768
- hhp2 (serine/threonine protein kinase (CK1 family) Hhp2): hhp2delta (deletion, cell growth assay) PMID:37787768
- SPOM_SPCC1235.17 (uncharacterized protein): SPCC1235.17delta (deletion, cell growth assay) PMID:37787768
- fpb26: fbp26delta (deletion, cell growth assay) PMID:37787768
- SPOM_SPBC14F5.10C: SPBC14F5.10cdelta (deletion, cell viability assay) PMID:34984977
- SPOM_SPBC3B8.08: SPBC3B8.08delta (deletion, cell viability assay) PMID:34984977
- arz1: arz1delta (deletion, cell growth assay) PMID:37787768
- elc1: elc1delta (deletion, cell growth assay) PMID:37787768
- hut1: hut1delta (deletion, cell growth assay) PMID:37787768
- cdd1: cdd1delta (deletion, cell growth assay) PMID:37787768
- SPOM_SPBC106.03: SPBC106.03delta (deletion, cell growth assay) PMID:37787768
- toc1: toc1delta (deletion, cell growth assay) PMID:37787768
- uga1: uga1delta (deletion, cell growth assay) PMID:37787768
- duc1: duc1delta (deletion, cell growth assay) PMID:37787768
- SPOM_SPCC16A11.03C (uncharacterized protein): SPCC16A11.03cdelta (deletion, cell growth assay) PMID:37787768
- hst2: hst2delta (deletion, cell growth assay) PMID:37787768
- duf89: duf89delta (deletion, cell growth assay) PMID:34984977; duf89delta (deletion, cell growth assay) PMID:37787768
- SPOM_SPCC417.12: SPCC417.12delta (deletion, cell growth assay) PMID:37787768
- ate1: ate1delta (deletion, cell growth assay) PMID:37787768
- tcb3 (tricalbin): tcb3delta (deletion, cell growth assay) PMID:37787768
- SPOM_SPCC126.12 (NGG1 interacting factor 3 family protein): SPCC126.12delta (deletion, cell growth assay) PMID:37787768
- hpt1: hpt1delta (deletion, cell growth assay) PMID:37787768
- clg1: clg1delta (deletion, cell growth assay) PMID:37787768
- the4: the4delta (deletion, cell growth assay) PMID:37787768
- hsr1: hsr1delta (deletion, cell growth assay) PMID:34984977
- SPOM_SPAC30D11.14C: SPAC30D11.14cdelta (deletion, cell growth assay) PMID:37787768
- atx1: atx1delta (deletion, cell growth assay) PMID:37787768
- cbp3: cbp3delta (deletion, cell growth assay) PMID:37787768
- gpx1: gpx1delta (deletion, cell growth assay) PMID:34984977
- mug103: mug103delta (deletion, cell growth assay) PMID:37787768
- SPOM_SPCC162.03: SPCC162.03delta (deletion, cell growth assay) PMID:37787768
- meu10: meu10delta (deletion, cell growth assay) PMID:37787768
- mug15: mug15delta (deletion, cell growth assay) PMID:37787768
- reb1 (RNA polymerase I transcription termination factor/ RNA polymerase II transcription factor Reb1): reb1delta (deletion, cell growth assay) PMID:37787768
- rps2502: rps2502delta (deletion, cell growth assay) PMID:37787768
- SPOM_SPAC212.02: SPAC212.02delta (deletion, cell growth assay) PMID:37787768
- xrc4: xrc4delta (deletion, cell growth assay) PMID:37787768
- nrd1 (RNA-binding protein Nrd1): nrd1delta (deletion, cell growth assay) PMID:37787768
- hdd1: hdd1delta (deletion, cell growth assay) PMID:37787768
- pgc1: pgc1delta (deletion, cell growth assay) PMID:37787768
- tef101: tef101delta (deletion, cell growth assay) PMID:37787768
- cbp7: cbp7delta (deletion, cell growth assay) PMID:37787768
- bsd1: bsd1delta (deletion, cell growth assay) PMID:37787768
- pvg5: pvg5delta (deletion, cell growth assay) PMID:37787768
- SPOM_SPAC20G8.02: SPAC20G8.02delta (deletion, cell growth assay) PMID:37787768
- int6: int6delta (deletion, cell viability assay) PMID:34984977
- ltv1: ltv1delta (deletion, cell growth assay) PMID:37787768
- naa40: naa40delta (deletion, cell growth assay) PMID:37787768
- SPOM_SPAPB1A11.02: SPAPB1A11.02delta (deletion, cell growth assay) PMID:34984977
- rpp201: rpp201delta (deletion, cell growth assay) PMID:37787768
- SPOM_SPAC1039.04: SPAC1039.04delta (deletion, cell growth assay) PMID:37787768
- SPOM_SPAC29A4.22: SPAC29A4.22delta (deletion, cell growth assay) PMID:37787768
- ear1: ear1delta (deletion, cell growth assay) PMID:37787768
- SPOM_SPBC19C2.10: SPBC19C2.10delta (deletion, cell growth assay) PMID:37787768
- yih1: yih1delta (deletion, cell growth assay) PMID:37787768
- par1: par1delta (deletion, cell viability assay) PMID:34984977
- SPOM_SPCC569.05C (spermidine family transporter): SPCC569.05cdelta (deletion, cell growth assay) PMID:37787768
- SPOM_SPBC887.02: SPBC887.02delta (deletion, cell growth assay) PMID:37787768
- ntu1: ntu1delta (deletion, cell growth assay) PMID:37787768
- SPOM_SPAPB1A10.07C: SPAPB1A10.07cdelta (deletion, cell growth assay) PMID:37787768
- yos9 (putative misfolded glycoprotein sensor Yos9): yos9delta (deletion, cell growth assay) PMID:37787768
- zds1: zds1delta (deletion, cell growth assay) PMID:37787768
- mug109: mug109delta (deletion, cell growth assay) PMID:37787768
- dsk1: dsk1delta (deletion, cell growth assay) PMID:37787768
- rum1: rum1delta (deletion, cell growth assay) PMID:37787768
- SPOM_SPCC569.06 (uncharacterized protein): SPCC569.06delta (deletion, cell growth assay) PMID:37787768
- rdl2: rdl2delta (deletion, cell growth assay) PMID:34984977; rdl2delta (deletion, cell growth assay) PMID:37787768
- eng1: eng1delta (deletion, cell growth assay) PMID:37787768
- pyp1: pyp1delta (deletion, cell growth assay) PMID:34984977
- SPOM_SPAC27E2.03C: ola1delta (deletion, cell viability assay) PMID:34984977
- SPOM_SPAC26A3.11: SPAC26A3.11delta (deletion, cell growth assay) PMID:37787768
- cta4: cta4delta (deletion, cell growth assay) PMID:37787768
- ser2: ser2delta (deletion, cell growth assay) PMID:37787768
- pdi3: pdi3delta (deletion, cell growth assay) PMID:37787768
- SPOM_SPBC11C11.06C: mom14delta (deletion, cell growth assay) PMID:37787768
- pcr1: pcr1delta (deletion, cell growth assay) PMID:37787768
- itr1: itr1delta (deletion, cell growth assay) PMID:37787768
- SPOM_SPAC5D6.04: SPAC5D6.04delta (deletion, cell growth assay) PMID:37787768
- mug132: mug132delta (deletion, cell growth assay) PMID:37787768
- SPOM_SPCC70.10: SPCC70.10delta (deletion, cell growth assay) PMID:37787768
- fhl1: fhl1delta (deletion, cell growth assay) PMID:37787768
- mug137: mug137delta (deletion, cell growth assay) PMID:37787768
- ubr11: ubr11delta (deletion, cell growth assay) PMID:37787768
- rps1202: rps1202delta (deletion, cell growth assay) PMID:37787768
- dbl2: dbl2delta (deletion, cell viability assay) PMID:34984977
- SPOM_SPAC1071.09C: djc9delta (deletion, cell viability assay) PMID:34984977
- csn2: csn2delta (deletion, cell growth assay) PMID:37787768
- idp1: idp1delta (deletion, cell growth assay) PMID:37787768
- SPOM_SPCC1020.13C: SPCC1020.13cdelta (deletion, cell growth assay) PMID:37787768
- SPOM_SPBC1604.12 (uncharacterized protein): SPBC1604.12delta (deletion, cell growth assay) PMID:37787768
- tsp0: tsp0delta (deletion, cell growth assay) PMID:37787768
- mef2: gfm2delta (deletion, cell growth assay) PMID:34984977
- SPOM_SPNCRNA.189: SPNCRNA.189delta (deletion, cell growth assay) PMID:34984977
- SPOM_SPAP32A8.02: SPAP32A8.02delta (deletion, cell growth assay) PMID:37787768
- gmh4: gmh4delta (deletion, cell growth assay) PMID:37787768
- gls2: gls2delta (deletion, cell growth assay) PMID:37787768
- uve1: uve1delta (deletion, cell growth assay) PMID:37787768
- imt1: imt1delta (deletion, cell growth assay) PMID:37787768
- SPOM_SPCC613.03: ssp120delta (deletion, cell viability assay) PMID:34984977
- mok11: mok11delta (deletion, cell growth assay) PMID:37787768
- coy1: coy1delta (deletion, cell growth assay) PMID:37787768
- atg22: atg22delta (deletion, cell growth assay) PMID:37787768
- shd1: shd1delta (deletion, cell viability assay) PMID:34984977
- SPOM_SPCC1259.16: SPCC1259.16delta (deletion, cell growth assay) PMID:37787768
- erm1: erm1delta (deletion, cell viability assay) PMID:34984977
- trm732: trm732delta (deletion, cell growth assay) PMID:37787768
- SPOM_SPAC186.08C: ldh1delta (deletion, cell growth assay) PMID:37787768
- mrpl1: mrpl1delta (deletion, cell viability assay) PMID:34984977
- zym1: zym1delta (deletion, cell growth assay) PMID:37787768
- SPOM_SPBPJ4664.05: aig1delta (deletion, cell growth assay) PMID:37787768
- cwf20 (protein Cwf20): cwf20delta (deletion, cell growth assay) PMID:37787768
- ted1: ted1delta (deletion, cell growth assay) PMID:37787768
- SPOM_SPAC1952.04C: SPAC1952.04cdelta (deletion, cell growth assay) PMID:37787768
- SPOM_SPAC12G12.16C: SPAC12G12.16cdelta (deletion, cell growth assay) PMID:37787768
- SPOM_SPAC227.17C: rea1delta (deletion, cell viability assay) PMID:34984977
- imt3 (mannosyltransferase Imt3): imt3delta (deletion, cell growth assay) PMID:37787768
- SPOM_SPCC794.03: SPCC794.03delta (deletion, cell growth assay) PMID:34984977
- pex14: pex14delta (deletion, cell growth assay) PMID:37787768
- SPOM_SPBC12C2.03C: SPBC12C2.03cdelta (deletion, cell growth assay) PMID:37787768
- tma20: tma20delta (deletion, cell growth assay) PMID:37787768
- ccs1: ccs1delta (deletion, cell growth assay) PMID:37787768
- pfl4: pfl4delta (deletion, cell growth assay) PMID:37787768
- SPOM_SPCC191.10: SPCC191.10delta (deletion, cell growth assay) PMID:37787768
- apl5: apl5delta (deletion, cell growth assay) PMID:37787768
- SPOM_SPAC3F10.16C: SPAC3F10.16cdelta (deletion, cell growth assay) PMID:37787768
- atg43 (mitophagy receptor Atg43): atg43delta (deletion, cell growth assay) PMID:37787768
- SPOM_SPBC16G5.19: SPBC16G5.19delta (deletion, cell growth assay) PMID:37787768
- SPOM_SPCC16C4.04: pex26delta (deletion, cell growth assay) PMID:37787768
- sre2: sre2delta (deletion, cell growth assay) PMID:37787768
- erf2: erf2delta (deletion, cell growth assay) PMID:37787768
- rpl302: rpl302delta (deletion, cell growth assay) PMID:37787768
- SPOM_SPAC22A12.17C (dehydrogenase): SPAC22A12.17cdelta (deletion, cell growth assay) PMID:37787768
- hem2: hem2delta (deletion, cell growth assay) PMID:37787768
- pvg2: pvg2delta (deletion, cell growth assay) PMID:37787768
- SPOM_SPAC17C9.11C: SPAC17C9.11cdelta (deletion, cell growth assay) PMID:37787768
- cue2: cue2delta (deletion, cell growth assay) PMID:37787768
- SPOM_SPAC977.06: SPAC977.06delta (deletion, cell growth assay) PMID:37787768
- gpd1: gpd1delta (deletion, cell viability assay) PMID:34984977
- SPOM_SPBC16A3.02C: SPBC16A3.02cdelta (deletion, cell growth assay) PMID:34984977; SPBC16A3.02cdelta (deletion, cell growth assay) PMID:37787768
- SPOM_SPAC6G10.10C: SPAC6G10.10cdelta (deletion, cell growth assay) PMID:37787768
- SPOM_SPAC1687.17C: SPAC1687.17cdelta (deletion, cell growth assay) PMID:37787768
- siw14: siw14delta (deletion, cell growth assay) PMID:37787768
- wos2: wos2delta (deletion, cell growth assay) PMID:37787768
- ker1: ker1delta (deletion, cell growth assay) PMID:37787768
- bem46: bem46delta (deletion, cell growth assay) PMID:37787768
- nud3: nud3delta (deletion, cell growth assay) PMID:37787768
- exo5: exo5delta (deletion, cell growth assay) PMID:37787768
- SPOM_SPBC336.16: SPBC336.16delta (deletion, cell growth assay) PMID:37787768
- SPOM_SPBC16H5.14C: SPBC16H5.14cdelta (deletion, cell growth assay) PMID:34984977
- fma1: fma1delta (deletion, cell growth assay) PMID:37787768
- SPOM_SPCC338.18: SPCC338.18delta (deletion, cell growth assay) PMID:37787768
- gpp74: gpp74delta (deletion, cell growth assay) PMID:37787768
- SPOM_SPAC4C5.03: SPAC4C5.03delta (deletion, cell growth assay) PMID:37787768
- tsn1: tsn1delta (deletion, cell growth assay) PMID:37787768
- elp1: elp1delta (deletion, cell viability assay) PMID:34984977
- mni1: mni1delta (deletion, cell growth assay) PMID:34984977
- pho84: pho84delta (deletion, cell growth assay) PMID:37787768
- rnf170 (ubiquitin-protein ligase E3): rnf170delta (deletion, cell growth assay) PMID:37787768
- mcp1: mcp1delta (deletion, cell growth assay) PMID:37787768
- lin1: lin1delta (deletion, cell growth assay) PMID:37787768
- SPOM_SPBC21.03C: SPBC21.03cdelta (deletion, cell growth assay) PMID:34984977
- tif308 (translation initiation factor eIF3h (p40)): tif308delta (deletion, cell viability assay) PMID:34984977
- asl1: asl1delta (deletion, cell growth assay) PMID:37787768
- css1: css1delta (deletion, cell growth assay) PMID:37787768
